Organism: Danio rerio
Source: Gene Ontology annotations
Aspect: biological process
Evidence codes: IBA biological aspect of ancestor; IDA direct assay

Genes annotated directly (1):
- alox5a: acts upstream of or within, IDA PMID:25025884 | involved in, IBA

Genes annotated directly: involved in, IBA (5):
daglb ephx5 pnpla8 si:dkey-17e16.9 zgc:152891

GO term: arachidonate metabolic process
The chemical reactions and pathways involving arachidonic acid, a straight chain fatty acid with 20 carbon atoms and four double bonds per molecule. Arachidonic acid is the all-Z-(5,8,11,14)-isomer.
Identifier: GO:0019369
Synonyms: arachidonic acid metabolic process; arachidonic acid metabolism
Parent terms: is a long-chain fatty acid metabolic process; is a icosanoid metabolic process; is a unsaturated fatty acid metabolic process; is a olefinic compound metabolic process
